Organism: Homo sapiens
Source: Enrichr library HuBMAP ASCTplusB augmented 2022
Set type: marker genes of a cell type
Resource: https://hubmapconsortium.github.io/ccf-asct-reporter/

Genes (102):
- ABLIM2 (actin binding LIM protein family member 2)
- ACKR1 (atypical chemokine receptor 1 (Duffy blood group))
- ADAMTS2 (ADAM metallopeptidase with thrombospondin type 1 motif 2)
- ADAMTS9 (ADAM metallopeptidase with thrombospondin type 1 motif 9)
- ADIRF (adipogenesis regulatory factor)
- ADRA2B (adrenoceptor alpha 2B)
- AIF1L (allograft inflammatory factor 1 like)
- ALPL (alkaline phosphatase, biomineralization associated)
- AOC3 (amine oxidase copper containing 3)
- ARHGAP8 (Rho GTPase activating protein 8)
- ARHGEF28 (Rho guanine nucleotide exchange factor 28)
- C1orf115 (chromosome 1 open reading frame 115)
- C1QA (complement C1q A chain)
- C1S (complement C1s)
- C7 (complement C7)
- CALD1 (caldesmon 1)
- CCDC3 (coiled-coil domain containing 3)
- CCN1 (cellular communication network factor 1)
- CCND1 (cyclin D1)
- COL14A1 (collagen type XIV alpha 1 chain)
- COL16A1 (collagen type XVI alpha 1 chain)
- COL1A1 (collagen type I alpha 1 chain)
- COL1A2 (collagen type I alpha 2 chain)
- COL3A1 (collagen type III alpha 1 chain)
- COL4A1 (collagen type IV alpha 1 chain)
- COL6A1 (collagen type VI alpha 1 chain)
- CPXM2 (carboxypeptidase X, M14 family member 2)
- CXCL13 (C-X-C motif chemokine ligand 13)
- DPYSL3 (dihydropyrimidinase like 3)
- EFHD1 (EF-hand domain family member D1)
- EFNA1 (ephrin A1)
- EFNB2 (ephrin B2)
- ELN (elastin)
- EMILIN1 (elastin microfibril interfacer 1)
- EPHB3 (EPH receptor B3)
- EPHB4 (EPH receptor B4)
- ETNK2 (ethanolamine kinase 2)
- EXOC3L1 (exocyst complex component 3 like 1)
- EXOC3L2 (exocyst complex component 3 like 2)
- FAM222A (family with sequence similarity 222 member A)
- FAM27E3 (family with sequence similarity 27 member E3)
- FNDC4 (fibronectin type III domain containing 4)
- GDF15 (growth differentiation factor 15)
- GIPC2 (GIPC PDZ domain containing family member 2)
- HBA2 (hemoglobin subunit alpha 2)
- HEY2 (hes related family bHLH transcription factor with YRPW motif 2)
- HMCN1 (hemicentin 1)
- HSD11B2 (hydroxysteroid 11-beta dehydrogenase 2)
- ID1 (inhibitor of DNA binding 1)
- IGFBP3 (insulin like growth factor binding protein 3)
- IL33 (interleukin 33)
- IL34 (interleukin 34)
- ITGA2B (integrin subunit alpha 2b)
- ITGB4 (integrin subunit beta 4)
- KALRN (kalirin RhoGEF kinase)
- KIF19 (kinesin family member 19)
- KIRREL1 (kirre like nephrin family adhesion molecule 1)
- LAMA5 (laminin subunit alpha 5)
- LAMB1 (laminin subunit beta 1)
- LIFR (LIF receptor subunit alpha)
- LOXL1 (lysyl oxidase like 1)
- LTF (lactotransferrin)
- MADCAM1 (mucosal vascular addressin cell adhesion molecule 1)
- MAPK10 (mitogen-activated protein kinase 10)
- MMP2 (matrix metallopeptidase 2)
- MMRN2 (multimerin 2)
- NACAD (NAC alpha domain containing)
- NES (nestin)
- NGFR (nerve growth factor receptor)
- NID1 (nidogen 1)
- NRG2 (neuregulin 2)
- NTN4 (netrin 4)
- PDE2A (phosphodiesterase 2A)
- PDZD4 (PDZ domain containing 4)
- PITPNM3 (PITPNM family member 3)
- PLAC9 (placenta associated 9)
- PLEKHA4 (pleckstrin homology domain containing A4)
- PLS3 (plastin 3)
- RERG (RAS like estrogen regulated growth inhibitor)
- ROBO2 (roundabout guidance receptor 2)
- ROBO4 (roundabout guidance receptor 4)
- RTN4RL2 (reticulon 4 receptor like 2)
- SCARF2 (scavenger receptor class F member 2)
- SDK1 (sidekick cell adhesion molecule 1)
- SELENBP1 (selenium binding protein 1)
- SERPINA5 (serpin family A member 5)
- SLC45A1 (solute carrier family 45 member 1)
- SLC5A1 (solute carrier family 5 member 1)
- SMIM10L2B (small integral membrane protein 10 like 2B)
- SP6 (Sp6 transcription factor)
- SPARCL1 (SPARC like 1)
- STAB2 (stabilin 2)
- SVEP1 (sushi, von Willebrand factor type A, EGF and pentraxin domain containing 1)
- SYNPO (synaptopodin)
- TCEAL2 (transcription elongation factor A like 2)
- TINAGL1 (tubulointerstitial nephritis antigen like 1)
- TM4SF1 (transmembrane 4 L six family member 1)
- TNC (tenascin C)
- TNS2 (tensin 2)
- VASN (vasorin)
- WNT6 (Wnt family member 6)
- YAP1 (Yes1 associated transcriptional regulator)

Set: Splenic Stromal Sheath Cell - Spleen
